MAPK13
Homo sapiens, miEAA, miRTarBase mature

microRNAs (27):
- hsa-miR-5187-5p
- hsa-miR-4731-5p
- hsa-miR-155-5p
- hsa-miR-18a-5p
- hsa-miR-4735-3p
- hsa-miR-6814-5p
- hsa-miR-6795-5p
- hsa-miR-4531
- hsa-miR-4525
- hsa-miR-150-5p
- hsa-miR-4690-3p
- hsa-miR-18b-5p
- hsa-miR-3691-5p
- hsa-miR-4773
- hsa-miR-3134
- hsa-miR-4434
- hsa-miR-4516
- hsa-miR-5589-5p
- hsa-miR-5010-5p
- hsa-miR-5685
- hsa-miR-6887-5p
- hsa-miR-8082
- hsa-miR-4534
- hsa-miR-4761-5p
- hsa-miR-5703
- hsa-miR-6778-3p
- hsa-miR-6798-5p
